Organism: Homo sapiens
Source: Alliance of Genome Resources disease annotations
Evidence codes: IAGP association of genotype and phenotype; IEA electronic annotation

Associated genes (1):
- COMP (cartilage oligomeric matrix protein): implicated via orthology, IEA based on Comp (Mmu) | implicated, IAGP

Disease: pseudoachondroplasia
An osteochondrodysplasia that has material basis in mutations in the COMP gene which results in short limb dwarfism.
Identifier: DOID:0080047
Synonyms: PSACH; pseudoachondroplastic dysplasia; pseudoachondroplastic spondyloepiphyseal dysplasia; pseudoachondroplastic spondyloepiphyseal dysplasia syndrome
Parent terms: is a autosomal dominant disease; is a osteochondrodysplasia; is a achondroplasia
